MEIS2 (Meis homeobox 2)
Homo sapiens, ChIP-Atlas target genes

Method: ChIP-seq peaks within 1 kb of the transcription start site, averaged over public experiments; at most 1,000 genes are listed

Genes ranked by mean peak score (1000):
DEPP1, ING3, ZNF510, SH2D3C, NRL, DCAF11, PKNOX1, ICE1, ANKRD26, HEMK2, SAYSD1, OR4F3, OR4F29, OR4F16, CYP3A5, TLE2, SPRTN, EXOC8, RAB35, RABEP2, PREB, S100A16, SMARCA4, SPTBN4, SP5,
SAMHD1, BLVRB, THOC3, C19orf33, TMEM126B, DLG2, HDAC6, TUBD1, RPS6KB1, ABCF3, SUGP2, ARMC6, CMIP, HOXB9, XRCC2, DNAJA3, TBC1D10B, MYL11, CNKSR3, TOLLIP, POLA2, PHF12, AGO1, ADI1, SUN1,
PLSCR2, CHD1, GSDMD, IL11RA, STAMBP, TMOD3, USP40, CREM, FAM220A, CCDC12, ACTN4, CXorf38, LUC7L2, PRKDC, MCM4, ZNF576, IRGQ, ACTR3C, PIH1D1, XRCC5, MYPOP, SYNGR4, ITSN1, CRYZL1, FMC1-LUC7L2,
FMC1, OTX1, LIAT1, TMEM250, MORC3, HEMGN, IFNAR1, MIS18A, PPP5C, ELL, CCDC86, USP6NL, KHDRBS1, SMIM11B, SMIM11, LENG9, KHDC4, DAGLB, PRMT2, PPP6R1, MRPL54, RAB11B, BCAS3, NPRL3, FAM222B,
SPPL2B, LSM7, ZNF12, CHMP7, NNMT, NRG4, C10orf88, SRSF10, ATP6V0E2, SRRM1, SDHA, CCDC127, AP3M2, GARIN5A, EMC10, OR4F21, CCDC74A, RTL10, GNB1L, CIZ1, NPAS4, SMPD1, MAN1B1, CKLF-CMTM1, CKLF,
KDM8, RANBP3, DUSP12, SNAP47, JMJD4, MAP2K7, NFE2L2, VDAC3, SPPL3, ZSWIM4, MRPL17, PPP1CB, GTF3A, LOC100289561, SAFB2, SAFB, EHMT1, DSN1, THAP7, EID2B, RAD21, RPP38, XPO5, POLH, EPS15,
SACK1A, SH3YL1, ACP1, BMP10, RABIF, ADARB1, PRSS16, JMJD1C, HNRNPH1, XKR7, IER3, ZNF253, WIPI2, KCNH2, HNRNPA1, CBX5, RPL36, CHPT1, MLST8, IQSEC3, DFFB, CEP104, MCRS1, TSLIG3A, POU2F1,
BAHCC1, FAM24B, SLX4, SPOP, MOB1B, CASP2, CARD8, FAM120B, TMED4, ABCA3, CENPBD1P, PRAME, STON2, ASNSD1, ASDURF, SAE1, LONP1, CATSPERD, SLC2A11, CEP295, CLCN3, TGIF1, NBPF1, PITPNB, TAX1BP3,
SDSL, EMC6, RSRP1, LCORL, TBK1, DDRGK1, BLOC1S4, CHST2, PNPLA8, PDRG1, HBS1L, PPP2R3B, SUMF2, ZBTB17, RFT1, ZNF726, ABT1, OARD1, NFYA, VPS26B, NCAPD3, EIF2B3, RBAK-RBAKDN, RBAK, ARPC1A,
HP1BP3, MAST4, ALKBH5, HINT1, CECR2, VEPH1, SKA2, PRR11, PCMTD2, DYRK1B, SFR1, CDC7, ZC3H8, AP3B1, ROPN1L, IL15RA, PAGR1, TMCO6, THAP12, GVQW3, RTN3, YEATS4, CHCHD2, CAPZA2, MAP4K1,
EIF3K, MOK, RALGAPB, KATNIP, GTF3C1, SMG9, ZNF391, WDR4, ITGB1BP1, CPSF3, PARK7, TSEN2, PABIR1, LMO2, TSHZ1, BLCAP, POLR3B, NAPG, ASB15, RRP1, TMEM43, POM121, CISD1, CHCHD4, DHDDS,
KDM3A, ZNF219, CCDC93, TMEM175, GAK, LOC100287896, LIPT2, JARID2, FARSA, VPS52, RPS18, NUP214, SYS1, ARMC2, ZNF670, MAN2A1, RAB37, MYCBP, TGFB2, DEDD2, CNOT3, OSCAR, NDUFA3, APC, SCO2,
ELP6, MEIG1, SPIDR, TOMM20, FIP1L1, NACA, PTTG1IP, CFAP20, CSNK1A1, RAB18, TUFM, SH2B1, TRMT2A, RANBP1, MYL5, ATP5ME, HSF1, BOP1, HINFP, PIK3CA, MAN2A2, MTRFR, ALAS1, STXBP6, HOXA3,
MRPL45, EEF1AKMT1, NBR1, NDUFA8, MORN5, CCNQ, ZNF430, FADS2, KIFAP3, POMT1, HTR5A, RBM17, ISG15, GATD3B, GATD3, ZFP30, CELSR3, MKNK2, GDF5, CEP250, ZBTB21, WDR13, OTUD4, MOCS2, ZNF559-ZNF177,
ZNF559, ASF1B, SRSF1, PRELID3B, MTCH2, PPFIBP2, PLD1, SRSF11, PREPL, CFLAR, CAMKMT, UBN2, DAD1, KAT2B, RAD23A, IL9, NDUFB4, E4F1, RPS11, UGP2, IFT172, ASCC1, ANAPC16, CHMP2A, GUK1,
NOB1, FGFRL1, VPS13A, THAP5, DNAJB9, SEMA4C, RANGRF, VGF, PSMA3, KBTBD4, ZC3H14, SPAST, PSMD8, LDHA, BANP, ARRDC3, MTHFD1, POFUT2, PANK2, GOPC, RSRC1, BRK1, CCNT2, CYCS, MAP1LC3B,
FBXO31, RAPGEF6, SCAF11, SELENOT, TRIM37, CRB1, BNIP3L, ZMYM4, POLG2, TCAF2, PABPN1, MKNK1, ZNF473, VRK3, ZNF583, ZNF248, ZSCAN32, ZNF174, COX18, INTS7, DTL, PPP1R12B, COX6A1, CCDC74B, FLYWCH1,
GPHRA, FBXO5, GMCL1, AKTIP, ABCB8, LOC100421372, HSPA14, CDNF, TNFRSF19, SGO2, OSBPL9, DYNC2I1, SARS1, NUP50, MSL2, CRTC1, CC2D1B, GSE1, PXN, ATP5PO, VARS2, TBCB, POLR2I, ZNF638, THOP1,
NDUFA12, EID1, COP1, SWI5, GOLGA2, NAGK, MRS2, VAMP5, RPL10, GLRA1, POLR3G, MBLAC2, MRTFA, SNRNP70, DMXL2, TXNL1, CC2D1A, BRME1, DNAJC19, SELENOI, ADGRF3, AP1M1, INO80C, SCRT1, ZNF675,
RNF32, EHD4, TIA1, FHL2, ANO10, ABHD5, KIAA0513, NCOA4, TM4SF19, CDT1, EIF2S2, SNAP29, PI4KA, CPLX2, GPR35, CNIH1, SPDL1, BTG1, SELENOW, PTK2, PGRMC2, BROX, AIDA, NANS, ENTPD6,
SERTAD4, PCGF1, DIP2A, TRMO, ZNF669, PAXBP1, GPHRB, SHC1, CKS1B, SMIM14, SBDS, RAB4A, COG3, EIF5A, SEC16A, C9orf163, STK32C, LRRC27, PCNX3, FGF5, PATL1, CUTA, TIPRL, ZNF100, PPP1R21,
SOD2, SLC33A1, ANK3, TNFRSF10B, DNAJC9, RNF149, FAM111A, MRNIP, EGLN2, DNA2, TBL1X, ATP6V0D1, P3H1, NUDCD2, HMMR, STS, PUDP, ASB8, TCEANC, MINK1, ESCO1, AMZ2, KAT8, ATG7, RCBTB2,
MTPN, LUZP6, ZDHHC12, TMEM268, AIFM1, L1CAM, MTHFSD, PSAP, PPP2CA, MLH3, TDP2, ACOT13, AK2, SPC24, ANAPC11, ALYREF, DNAJC5, NRF1, TOP6BL, PTPN4, SPRED2, PPA1, POLN, HAUS3, TAF1B,
UPF1, GPSM2, SPTSSA, SRP54, PIAS4, C3orf86P, MADD, ZNF74, ZNF136, TBC1D5, ARHGAP17, KANSL2, DPF2, IDI2, MROH1, FADD, TERF2IP, KARS1, ZNF84, ZCCHC10, OXSM, NGLY1, DHX34, TIPARP, ZNF699,
KIF22, TBC1D17, FLVCR1, EIF2AK3, AKT1S1, RBM12B, MEIS2, ZC3H15, STX12, SERINC1, PKIB, EPC1, RSPH14, ZNF281, FBRS, CCRL2, CPLANE2, FNBP4, HNRNPL, ING1, NUP62, IL4I1, ATF5, MESP1, TAOK2,
PSPC1, SCRN3, DLD, CIRSR, WDR47, VPS13C, MED7, MRPS18C, HELQ, STRA6, PCBD1, C6orf136, RAD23B, ATP5MC2, TMEM141, FAM227B, DTWD1, AMOTL1, TLE1, DAZAP1, TIMM13, TMEM102, MAN1C1, TET2, PPP1R3D,
FAM217B, PTPN23, OIP5, NUSAP1, MBNL1, ASIC4, VILL, BSDC1, ZBTB43, MPC2, DCAF6, PFKFB4, KCTD13, TUBG1, RETREG3, PPME1, C2CD3, MICA, PAPSS1, SPEN, MBD1, CHMP1B, AIRIM, SYTL2, SFT2D3,
SAMTOR, ZNF652, MESP2, MAPKAP1, SPAG5, SPTBN1, TMX1, MAP3K3, TCF19, CCHCR1, HNRNPM, PARVB, TSACC, CCT3, ZC3H18, GMPR2, GPATCH8, ATP6V1F, LRP10, TRIM56, KRI1, PHF14, HILPDA, UBXN2A, PGAM1,
ZNF92, NAA38, BSN, ARFGAP3, SPRY4, FOXO3, RDM1, LIPH, TSPAN4, POLR2L, YJU2B, RBM7, FCRLB, C11orf71, USP20, C9orf78, ICE2, CACYBP, OPA1, SMARCC1, PUM2, OSGIN1, CHMP3, CDIP1, ERCC6,
EXOSC5, BCKDHA, PIGF, CRIPT, LSM2, CRKL, AMACR, INTS13, FGFR1OP2, TCTA, RHOA, NOMO3, LRRC63, AATF, RFXANK, BORCS8, RNF130, RAB8A, CLN5, AIP, BRD2, SART1, RSPO4, INSIG2, TSSC4,
PEF1, NPM1, PGP, PARD6A, ACD, EID2, SLFN14, LYPLAL1, CYRIB, SPG7, SPDYE14, SPDYE10, DOCK8, GTSE1, OTULIN, FAF1, TMPPE, GLB1, DCAF8, SRD5A1, NOMO2, HMGA1, RAB10, MRPL40, HIRA,
ATAD3A, MGA, ZHX3, BNIP3, POT1, PPP1R11, TRNAU1AP, SH3BGR, LCA5L, SEPSECS, SIRT6, EIF1, ANKRD24, ZSCAN30, SESN2, TMEM267, SSBP2, RPL13A, POU4F1, TMEM9, SNAP25, ACAT1, P2RX6, PPP2R5A, BSG,
ACAT2, PHACTR2, NOMO1, PPP1R3E, CCL24, SLC30A5, F11R, SETD4, RHPN1, ZBTB2, MPHOSPH6, YIPF2, TIMM29, TMEM106B, DNAJB2, TFDP2, ZNF440, UCHL5, RO60, RBM25, PARD6B, IL9R, XRCC1, PRDM4, MST1,
MAGED2, CENPC, TAF7, HLTF, MRPL24, IBA57, C1orf74, UTP18, NKX3-2, MBTD1, IER5, LEMD3, NDUFA6, GFOD2, SIRT4, GSTA4, ID1, ANXA4, AAK1, FBXO42, TWF2, RNF19B, PPM1D, WWOX, RAD18,
SH2B2, SLC38A12, NAT9, TRAPPC3, ZNF14, TLE4, ZNF443, E2F6, MAPK8IP2, USP21, RWDD1, PKD2L2, ATP5F1E, RERE, NANP, OS9, POLR2J3, DYNLT2B, COQ10B, LIN28B, ATG2A, SBNO1, ENDOG, MBD6, PHGDH,
GPAA1, RAB39A, RAB23, UBE3C, DRC9, SGTA, S100A13, CHTOP, RNF139, FBXW5, C8G, PBLD, HNRNPH3, UQCRB, TOR3A, DNAJC3, RBMX2, MXD4, FITM2, KIF3A, CFDP1, TOMM7, CCDC80, PDCD6IP, NXF1,
EIF3E, EIF2D, HERPUD1, DDX11, ZNF799, DZIP3, CYB5R4, CIP2A, OGDHL, OCIAD1, ZNF101, POLRMT, ZBED11, MTRNR2L2, FAHD2A, PPM1K, GPSM3, RPRD2, IMMT, PAIP2, CASS4, TRMT61B, CAPNS1, SYP, KATNA1,
COLEC12, TIGD1, EIF4E2, SMYD3, HEATR5B, GPATCH11, ISCU, RSL1D1, UBE4B, CDC42, EPHA10, RPS29, DKKL1, CADM2, TMX4, SKIDA1, NARF, PALB2, DCTN5, ZNHIT1, PLOD3, TCAIM, CHGB, TIMM21, FBXO15,
SPRY1, RPL35A, RAB3GAP2, PTPDC1, ST7, RAB1B, PRDM10, SIRT5, RER1, MORN1, NUP107, IPO11, TJP2, PPIP5K2, GIN1, NDUFV3, SERP1, EIF2A, TMEM63A, SHBG, FXR2, GNPDA2, C1orf53, LENG8, NAMPT,
MAP2K2, TRIM28, HBD, TFG, TBC1D7-LOC100130357, TBC1D7, ZNF284, RBM23, POMGNT2, CCS, CCDC87, CASTOR2, EVI5L, PDIA4, SPRR2F, ZCCHC7, HEATR6, BARHL1, TMX3, CCDC102B, DNAJC4, ZNF823, CD320, FZR1, SEC31A
